Organism: Homo sapiens
Source: Human Phenotype Ontology gene annotations

Genes with this phenotype in their diseases (1):
- TONSL (tonsoku like, DNA repair protein): spondyloepimetaphyseal dysplasia, sponastrime type (OMIM:271510)

Phenotype: Lumbar interpedicular narrowing
Narrowing (becoming gradually narrower) of the distance between lumbar vertebral pedicles that gets progressively more severe towards to caudal (lower) end of the vertebral column.
Identifier: HP:0008486
Synonyms: Decreasing lumbar vertebrae interpediculate distance
Parent terms: is a Caudal interpedicular narrowing
